# displacement of the external urethral meatus

Organism: Homo sapiens
Source: Harmonizome dataset HPO Gene-Disease Associations
Set type: phenotype
Association: gene-phenotype associations by mapping disease genes to disease phenotypes
Measurement: association by data aggregation

A displacement of the external urethral orifice from its normal position (in males normally placed at the tip of glans penis, in females normally placed about 2.5 cm behind the glans clitoridis and immediately in front of that of the vagina). (Human Phenotype Ontology, HP_0100627)

Genes (186):
COL3A1, KIF7, LMNA, PALB2, SOX2, NOTCH2, NR0B1, DHCR7, DNAJC19, UFD1, SETBP1, PAX6, ORC4, TMEM70, NOP10, SETD5, HYLS1, SLX4, PEX13, DKC1, FANCC, FANCA, UBA1, CLMP, KDM6A,
ESCO2, CTC1, COX7B, POR, BUB1B, KMT2D, BRCA2, PTPN11, FANCF, MED12, CUL4B, HCCS, ATR, PDE4D, PEX1, CCDC8, FANCB, NSUN2, GP1BB, WNT5A, RTEL1, SMAD4, PCNT, CDT1, SRD5A2,
FLNA, PEX5, PEX2, HNF1B, RPL35A, CHRNG, CDKN1C, MID1, SALL1, PITX2, PEX10, AR, H19, FREM2, FANCD2, CILK1, LFNG, WT1, PQBP1, FBXL4, B3GLCT, UBR1, CYP21A2, PTDSS1, TFAP2A,
POLA1, OBSL1, EVC, MAMLD1, FGFR3, WNT7A, RAF1, FANCI, MAP3K1, TBX22, GATA4, STAR, SKI, ZMPSTE24, COMT, NR5A1, WWOX, DYNC2H1, ARX, CDC6, DYNC2I2, FANCG, VAMP7, GLI3, PIEZO2,
BMP4, PEX3, NSD1, SOX9, LIG4, PEX11B, RAD51C, USB1, PEX16, MKKS, ATRX, PEX12, SRCAP, ZEB2, KIFBP, WASHC5, FANCL, FGF10, FIG4, TBX1, BDNF, RBBP8, FRAS1, FANCE, PEX26,
KCNAB2, NELFA, EHMT1, TINF2, PRDM16, DCHS1, PEX19, PEX14, MNX1, FANCM, SRY, NIPBL, SMC1A, BRIP1, TP63, FGFR1, ATPAF2, ARVCF, NHP2, TERT, CREBBP, NFIX, FGFR2, WRAP53, HSD3B2,
CCDC22, EVC2, FAT4, PEX6, HDAC8, HOXA13, ORC6, SMC3, EFNB1, TERC, FOXC1, BRAF, GABRD, NSD2, ORC1, WDR35, RAD21, HBA1, DYNC2I1, LETM1, ERCC4, DLL3, NAA10, BCOR, HOXD13,
HBA2, CUL7, MESP2, EPG5, FAM111A, HIRA, GRIP1, GPC4, HES7, GPC3, IFT80

Link: http://compbio.charite.de/hpoweb/showterm?id=HP:0100627
